Gene set: Hypercholesterolemia
Species: Homo sapiens
Database: Harmonizome dataset HuGE Navigator Gene-Phenotype Associations
Description: An increased concentration of cholesterol in the blood. (Human Phenotype Ontology, HP_0003124)
Set type: phenotype
Association: gene-phenotype associations by automated GWAS curation
Measurement: genetic association by text-mining

Genes (283):
ABCA1, ABCB1, ABCC2, ABCC8, ABCG2, ABCG5, ABCG8, ACACA, ACACB, ACAT1, ACAT2, ACE, ACHE, ADIPOQ, ADIPOR2, ADORA1, ADORA3, ADRA2A, ADRB1, ADRB2, ADRB3, AGT, AGTR1, AIRE, AKAP10,
AKT2, ALDH2, ANGPT1, ANKRD1, AOC1, APOA1, APOA2, APOA4, APOA5, APOB, APOC1, APOC3, APOC4, APOE, APOF, APOH, APOL1, APOL2, APOL3, APOL5, APOM, ARMS2, ATM, ATP6AP2, AVEN,
BDNF, CALY, CAPN10, CCK, CCKAR, CCKBR, CCL11, CCL2, CCL5, CD36, CDKN2B-AS1, CELSR2, CETP, CFH, CHAT, CHI3L1, CHKB, CHRM1, CHRM2, CHRM3, CHRNA7, CILP2, COMT, CPB2, CPT1A,
CPT2, CRABP2, CRH, CRHR1, CRHR2, CRP, CYBA, CYP1A1, CYP1A2, CYP2B6, CYP2C19, CYP2C8, CYP2C9, CYP2D6, CYP2E1, CYP3A4, CYP3A5, CYP7A1, DAO, DBH, DDC, DISC1, DRD2, DRD3, DRD4,
DTNBP1, EDN1, EDNRA, ESR1, F12, F2, F5, F7, FABP2, FABP4, FASLG, FASN, FCGR2A, FGB, FLT1, FURIN, FXR1, GABRA2, GABRA4, GAD1, GAD2, GAL, GALNT2, GATA2, GFOD2,
GHRH, GHRL, GNAO1, GNB3, GP1BA, GSK3B, GYS1, GYS2, HFE, HIF1A, HMGCR, HNMT, HP, HRH1, HRH2, HRH3, HTR1D, HTR2A, HTR3A, HTR3B, HTR6, HTR7, HTRA1, ICAM1, IGF1,
IL10, IL1A, IL1B, IL1R1, IL6, INS, INSIG2, INSR, IRS1, ITGA2, ITGA2B, ITGB2, ITGB3, ITIH4, KDR, KIF6, LDLR, LDLRAP1, LEPR, LIPA, LIPC, LIPF, LIPG, LPA, LPL,
LRP1, LRP2, LRP5, MC3R, MC4R, MCPH1, MDH1, MIA3, MIF, MMP3, MMP7, MRAS, MTHFR, MTTP, NOS3, NOTCH4, NPC1L1, NPY, NPY5R, NR1H3, NR3C1, OAT, OLR1, OR13G1, OXT,
PAFAH2, PBX4, PCK1, PCSK9, PDX1, PECAM1, PFKL, PFKM, PFKP, PIK3C2B, PIK3C2G, PIK3C3, PIK3CA, PIK3CB, PIK3CD, PIK3CG, PIK3R1, PKLR, PKM, PLA2G7, PLIN1, POMC, PON1, PPARA, PPARD,
PPARG, PPP1R17, PRKAA1, PRKAA2, PRKAG1, PRKAG2, PSRC1, PYY, RARA, RARB, RARG, RETN, ROS1, RXRA, RXRG, SCARB1, SCARB2, SELE, SELP, SERPINA3, SERPINE1, SLC12A4, SLC39A7, SLC6A3, SLC6A4,
SLCO1B1, SOAT1, SOD1, SOD2, SORT1, SREBF1, SREBF2, SST, SSTR3, TADA2A, TAS2R50, TCAP, TCF7L2, TEK, TGFB1, TH, THBD, TLR4, TNF, TNFAIP6, TNFRSF1A, TNFRSF1B, TNFSF4, TXNRD2, UCP1,
UCP2, UGT1A1, UTS2, VAMP8, VCAM1, VEGFA, VKORC1, ZNF627
